GO term: positive regulation of T cell migration
Species: Homo sapiens
Database: Gene Ontology annotations
Description: Any process that activates or increases the frequency, rate or extent of T cell migration.
Identifier: GO:2000406
Synonyms: positive regulation of T lymphocyte migration; positive regulation of T-cell migration; positive regulation of T-lymphocyte migration
Parent terms: is a positive regulation of lymphocyte migration; is a regulation of T cell migration
Regulates: positively regulates T cell migration
Child terms with annotated genes: positive regulation of T cell chemotaxis (12); positive regulation of T cell extravasation (2); positive regulation of thymocyte migration (3)
Aspect: biological process
Evidence codes: IBA biological aspect of ancestor; IDA direct assay; IEA electronic annotation; IMP mutant phenotype; ISS sequence or structural similarity

Genes annotated directly (20):
- PYCARD (PYD and CARD domain containing): involved in, ISS; IEA
- ASCL2 (achaete-scute family bHLH transcription factor 2): involved in, IEA
- ABL2 (ABL proto-oncogene 2, non-receptor tyrosine kinase): involved in, ISS
- ITGA4 (integrin subunit alpha 4): involved in, IEA
- APP (amyloid beta precursor protein): involved in, IMP (occurs in memory T cell) PMID:19660551
- CXCL12 (C-X-C motif chemokine ligand 12): acts upstream of or within, IDA PMID:23620790
- LGALS9 (galectin 9): involved in, IDA (part of positive regulation of viral entry into host cell) PMID:21670307
- AIF1 (allograft inflammatory factor 1): involved in, IDA PMID:16049345
- DOCK8 (dedicator of cytokinesis 8): involved in, IMP PMID:28028151; IBA; IEA
- TNFRSF14 (TNF receptor superfamily member 14): involved in, IBA
- ITGB3 (integrin subunit beta 3): involved in, IEA
- SPN (sialophorin): involved in, ISS; IEA
- CCL20 (C-C motif chemokine ligand 20): acts upstream of or within, IDA PMID:23620790
- TMEM102 (transmembrane protein 102): acts upstream of or within, IDA PMID:23620790 | involved in, IEA
- ABL1 (ABL proto-oncogene 1, non-receptor tyrosine kinase): involved in, ISS; IEA
- RHOA (ras homolog family member A): involved in, IMP PMID:23241886
- CXCL10 (C-X-C motif chemokine ligand 10): acts upstream of or within, IDA PMID:23620790
- CCL21 (C-C motif chemokine ligand 21): acts upstream of or within, IDA PMID:23620790
- P4HB (prolyl 4-hydroxylase subunit beta): involved in, IDA (part of positive regulation of viral entry into host cell) PMID:21670307
- CCL5 (C-C motif chemokine ligand 5): acts upstream of or within, IDA PMID:23620790

Further genes annotated to more specific terms (12):
FADD, ADAM10, ADAM8, CCR2, XCL1, OXSR1, STK39, CXCL13, WNK1, WNT5A, S100A7, ADAM17
